Organism: Xenopus tropicalis
Source: Gene Ontology annotations
Aspect: molecular function
Evidence codes: IBA biological aspect of ancestor; IEA electronic annotation

Genes annotated directly (3):
- bpgm: enables, IEA; IBA
- pgam2: enables, IEA
- pgam1: enables, IEA

GO term: bisphosphoglycerate mutase activity
Catalysis of the reaction: 3-phospho-D-glyceroyl phosphate = 2,3-bisphospho-D-glycerate.
Identifier: GO:0004082
Parent terms: is a intramolecular phosphotransferase activity
